# mitotic spindle formation (spindle phase two)

Organism: Candida albicans SC5314
Source: Gene Ontology annotations
Aspect: biological process
Evidence codes: IEA electronic annotation

The spindle organization process in which the spindle is maintained at a constant length during mitotic metaphase.

Genes annotated directly (1):
- KAR3 (Kar3p): acts upstream of or within, IEA

Identifier: GO:0140641
Synonyms: metaphase spindle stability; metaphase spindle stabilization
Parent terms: is a mitotic spindle assembly
